Organism: Homo sapiens
Source: ChEA3 tissue library, circulatory
Content: genes co-expressed with the factor in samples of this tissue

Co-expressed genes (300):
SVEP1, FRMPD4, C1R, CEMIP, OLFML3, C1S, ELOVL3, ANGPTL2, CCDC80, PCOLCE, SECTM1, C1orf198, LURAP1L, PODN, ADH1A, FMOD, RNF112, XPNPEP2, MFAP4, HPD, ANKRD13A, PTPRQ, PKDCC, CPA1, CPA6,
INHA, IL1R1, SLC1A7, CD248, SOD3, MMP23A, SERPINF1, ARNT2, CFB, HHIPL2, ECM1, LRRN4CL, LCNL1, C1RL, ARHGAP20, PRR16, TMEM59L, TMEM119, FBLN1, SNAI2, LPAR1, TNXB, SLC13A3, HSPB6, EYA2,
FZD2, SLC6A9, ADH5, SERPING1, GAS1, MFF, SLC16A2, CD200R1L, MXRA8, ATF5, COL6A1, DENND2B, C14orf132, CMKLR2, COL6A2, EHBP1, DACT1, CRLF1, DMGDH, AVPI1, RP11-48O20.5, ATP6V1B1, ZCCHC24, RAB3IL1, PLPP3,
DCN, C20orf141, ALDH9A1, ADAMTS3, PF4V1, COL1A2, STS, OSMR, GPR78, TRH, B3GNT9, SPIN3, NFIX, TSKS, SLC1A5, RAD23B, CPZ, FAIM2, SMIM10L2B, C3, COL4A4, CRMP1, NID2, VSIR, CYB561A3,
SYNC, RP11-266K4.1, EVC, SGCE, BICC1, SH2D4A, HEG1, PRRX1, TAFA5, PIANP, GLT8D2, VASN, NT5C2, PXK, OSR1, EPHB3, TMEM198, STRADB, ALDH1L2, MYBPH, LINC02881, CCDC136, MRGPRF, HEPH, HDDC2,
PTGIS, GPR176, XXBAC-BPG116M5.17, KCNJ9, COL5A2, JDP2, IGFBP4, FKBP9, MYOC, ASS1, MSC, PDGFRA, RECK, PSG5, CTIF, SV2A, TCF21, RAP2CP1, LGALS3BP, RBMY2HP, TMEM200B, LIPM, RP11-65B7.2, ACOX2, PPIEL,
GGT7, PLAGL1, SLIT3, PCDHGC3, LMO4, UBL4B, CCBE1, C22orf46P, AKR1C1, XAGE2, DIPK1A, CLCNKA, DAB2, TEAD3, ARL4D, AP000322.53, CH507-396I9.3, SERAC1, PID1, FZD7, GS1-259H13.13, L3HYPDH, ADAM33, TNXA, CPA5,
SLC2A10, RP11-301M17.1, EBF3, SFRP1, MACROH2A2, BACE1, LARP6, VDR, ADD3, CREB3L1, COL1A1, UST, ITM2C, PCDH18, AKR1C3, MMP23B, TRAM1, VIT, PHGDH, CYBRD1, ABHD17C, CSF1, THBS3, ARNT, BNC2,
TEAD1, ARHGEF25, UBE2E2, MSX2, CYP11A1, TTC8, COL3A1, GNA14, MEIS3, DTWD1, MOXD1, AC234582.1, NFYB, SNX33, PPP1R1B, CXorf49, CXorf49B, DEFB109D, LIMA1, ITGBL1, TSEN15, CRABP2, MLC1, ROR1, ZHX3,
LAMC1, FGF7, FBLN2, TEF, AC024937.6, CDK20, GGTLC4P, MAP6, PRRT4, ADH1C, C10orf105, PTK2B, NNMT, PROS1, CXCL12, CLIP4, RP5-1024G6.9, FSTL1, PJVK, CTF1, RTL9, ACO1, CLMP, PTX3, AZI2,
DDR2, C4B_2, PTGDS, PSAT1, COL6A3, RP11-1212A22.4, EPHA5, CEBPD, CBX3P2, EFEMP2, JAKMIP3, COPZ2, NT5DC1, GREM1, FBN1, ZHX2, KAZALD1, EDA2R, CACNG7, COL16A1, MAGEF1, PCYOX1, PDE1A, RNLS, TBC1D20,
GSTM4, VLDLR, AKT2, PTGS1, GPC6, VGLL3, PRRX2, FBLN5, PCDHGA2, INHBE, APPL2, CLCA2, MFAP5, MID1IP1, BMI1, MYH15, TM6SF2, XPOT, RP11-3B12.4, PGRMC2, AP1S2P1, RP11-259P15.4, CTB-16J4.1, GLIS2, PCDHGB5

Transcription factor: NFE2 (nuclear factor, erythroid 2)
